Transcription factor: ELF5 (E74 like ETS transcription factor 5)
Species: Homo sapiens
Database: DoRothEA
Confidence scale: A (highest, curated) to E (lowest, predicted from motifs or co-expression)

Confidence C, positive mode of regulation (20):
CCDC77, CHCHD2, ELOVL6, FFAR4, KDM5A, KRT8, LIMD1, MRPL52, NCBP2, PTK2B, PTPN6, PYROXD2, RAD50, RBM34, SLX4IP, SMG7, SNRPB2, SUDS3, TTC14, VTCN1
